disorganized extraembryonic tissue
Mus musculus, Mouse Genome Informatics, Mammalian Phenotype annotations of single-gene genotypes

a lack of the regular arrangement of the membranes involved with the embryo's protection and nutrition

Identifier: MP:0002582
Synonyms: disorganised extraembryonic tissue
Parent terms: is a abnormal extraembryonic tissue morphology

Genes whose perturbation gives this phenotype (33):
- Acvr1b (activin A receptor, type 1B): Acvr1b<tm1Enl>/Acvr1b<tm1Enl> PMID:9512518
- Adamts9 (ADAM metallopeptidase with thrombospondin type 1 motif 9): Adamts9<tm1.2Apte>/Adamts9<tm1.2Apte> PMID:27297885
- Arc (activity regulated cytoskeletal-associated protein): Arc<tm1Amt>/Arc<tm1Amt> PMID:10727859
- Bmpr2 (bone morphogenetic protein receptor type 2): Bmpr2<tm1Kmi>/Bmpr2<tm1Kmi> PMID:10772805
- Brca1 (breast cancer 1, early onset): Brca1<tm1Mak>/Brca1<tm1Mak> PMID:8674108
- Ccdc93 (coiled-coil domain containing 93): Ccdc93<em1(IMPC)J>/Ccdc93<em1(IMPC)J>
- Cul3 (cullin 3): Cul3<tm1Jro>/Cul3<tm1Jro> PMID:10500095
- Cul4b (cullin 4B): Cul4b<tm1.1Yxg>/Y PMID:22606329
- Dab2 (disabled 2, mitogen-responsive phosphoprotein): Dab2<tm2.2Xxx>/Dab2<tm2.2Xxx> PMID:24168030
- Efl1 (elongation factor like GTPase 1): Efl1<em1(IMPC)Bay>/Efl1<em1(IMPC)Bay>
- Gins1 (GINS complex subunit 1): Gins1<tm1Ntak>/Gins1<tm1Ntak> PMID:16287864
- Hnf1b (HNF1 homeobox B): Hnf1b<tm1Mya>/Hnf1b<tm1Mya> PMID:10518495; Hnf1b<tm2Mya>/Hnf1b<tm2Mya> PMID:10518495
- Htt (huntingtin): Htt<tm1Szi>/Htt<tm1Szi> PMID:7550343
- Mapk1 (mitogen-activated protein kinase 1): Mapk1<tm1Melo>/Mapk1<tm1Melo> PMID:14502223
- Med28 (mediator complex subunit 28): Med28<tm1.2Vra>/Med28<tm1.2Vra> PMID:26445504
- Mrpl41 (mitochondrial ribosomal protein L41): Mrpl41<em1(IMPC)Bay>/Mrpl41<em1(IMPC)Bay>
- Mrps25 (mitochondrial ribosomal protein S25): Mrps25<tm1.1(KOMP)Vlcg>/Mrps25<tm1.1(KOMP)Vlcg>
- Mtch2 (mitochondrial carrier 2): Mtch2<tm1Atgr>/Mtch2<tm1Atgr> PMID:20436477
- Nanog (Nanog homeobox): Nanog<tm1Yam>/Nanog<tm1Yam> PMID:12787504
- Nf2 (neurofibromin 2): Nf2<tm1Tyj>/Nf2<tm1Tyj> PMID:9171370
- Nup54 (nucleoporin 54): Nup54<em1(IMPC)Bay>/Nup54<em1(IMPC)Bay>
- Pofut2 (protein O-fucosyltransferase 2): Pofut2<Gt(RST434)Byg>/Pofut2<Gt(RST434)Byg> PMID:20637190; Pofut2<tm2.2Bch>/Pofut2<tm2.2Bch> PMID:27297885
- Ramac (RNA guanine-7 methyltransferase activating subunit): Ramac<em1(IMPC)J>/Ramac<em1(IMPC)J>
- Rps27 (ribosomal protein S27): Rps27<em1(IMPC)Bay>/Rps27<em1(IMPC)Bay>
- Sepsecs (Sep (O-phosphoserine) tRNA:Sec (selenocysteine) tRNA synthase): Sepsecs<em1(IMPC)Tcp>/Sepsecs<em1(IMPC)Tcp>
- Skic3 (SKI3 subunit of superkiller complex): Skic3<em1(IMPC)Tcp>/Skic3<em1(IMPC)Tcp>
- Smad4 (SMAD family member 4): Smad4<tm1Mak>/Smad4<tm1Mak> PMID:9420335
- Snrnp40 (small nuclear ribonucleoprotein 40 (U5)): Snrnp40<em1(IMPC)Bay>/Snrnp40<em1(IMPC)Bay>
- Tfap2c (transcription factor AP-2, gamma): Tfap2c<tm1Will>/Tfap2c<tm1Will> PMID:12015300
- Tln1 (talin 1): Tln1<tm1Crit>/Tln1<tm1Crit> PMID:11084655
- Tsg101 (tumor susceptibility gene 101): Tsg101<tm1Mak>/Tsg101<tm1Mak> PMID:11172041
- Ugcg (UDP-glucose ceramide glucosyltransferase): Ugcg<tm1Rlp>/Ugcg<tm1Rlp> PMID:10430909
- Uqcr10 (ubiquinol-cytochrome c reductase, complex III subunit X): Uqcr10<em1(IMPC)Bay>/Uqcr10<em1(IMPC)Bay>
